# UDP-N-acetylgalactosamine metabolic process

Organism: Mus musculus
Source: Gene Ontology annotations
Aspect: biological process
Evidence codes: IBA biological aspect of ancestor; IEA electronic annotation; IMP mutant phenotype; ISO sequence orthology; ISS sequence or structural similarity

The chemical reactions and pathways involving UDP-N-acetylgalactosamine, a substance composed of N-acetylgalactosamine, a common structural unit of oligosaccharides, in glycosidic linkage with uridine diphosphate.

Genes annotated directly (4):
- Csgalnact1 (chondroitin sulfate N-acetylgalactosaminyltransferase 1): involved in, ISS; IEA; ISO
- Extl2 (exostosin-like glycosyltransferase 2): involved in, IMP PMID:12562774; IEA; ISO
- B4galnt2 (beta-1,4-N-acetyl-galactosaminyl transferase 2): involved in, IBA; IEA; ISO; ISS PMID:14688233
- B3galnt2 (UDP-GalNAc:betaGlcNAc beta 1,3-galactosaminyltransferase, polypeptide 2): acts upstream of or within, ISO PMID:14724282

Identifier: GO:0019276
Synonyms: UDP-N-acetylgalactosamine metabolism
Parent terms: is a amino sugar metabolic process; is a nucleotide-sugar metabolic process
